NR2F2-AS1
Homo sapiens, Enrichr library lncHUB lncRNA Co-Expression

Set type: genes whose expression correlates most with the named gene across public RNA-seq samples
Resource: https://amp.pharm.mssm.edu/lnchub/

Genes (100):
ACAD11 AGBL3 ALPK2 ARHGAP24 ARHGAP29 ARHGAP42 ARHGEF28 ARSB ASPA ATM BICC1 BIVM BLOC1S5 CC2D2A CCDC198 CDH6 CLCN5 CLIC4 CLK4 CLTRN CNDP2 CRIM1 CRYZ CYREN DAB2
DYNC2I1 DYNC2LI1 ENPEP EPB41L4A FAM149A FAT4 FBXL5 FBXO16 FBXO17 FLT1 FXYD2 FXYD6-FXYD2 FZD4 GALNT14 GRB10 HAVCR1 HNF1B IGFBP7 INSR ITGA1 ITM2B IVNS1ABP KANSL1L LDB2 LEPROT
MBD5 MEF2A MTR MYO9A MYOCOS NFAT5 NOTCH4 NPHP3-ACAD11 NR2F2 NRIP2 NRP1 PDZK1 PKD2 PKHD1 PLEKHA1 POFUT4 POU3F3 PPP2R3A PREPL PRKAA2 RBPMS RCBTB2 SEC14L6 SLC16A12 SLC16A4
SLC22A2 SLC22A5 SLC28A1 SLC3A1 SLC6A13 SLC6A3 SLCO4C1 SNRK SNX29 STARD8 STXBP4 TLR3 TM4SF18 TMEM140 TNS1 TRABD2B TTC28 UGT2A3 VCAM1 WDFY3 WDR91 ZBTB20 ZNF320 ZNF395 ZNF611
